protein localization to outer membrane
Escherichia coli K-12, Gene Ontology annotations

A process in which a protein is transported to, or maintained in, a specific location the cell outer membrane.

Identifier: GO:0089705
Parent terms: is a protein localization to extracellular region; is a protein localization to membrane
Aspect: biological process
Evidence codes: IBA biological aspect of ancestor; IDA direct assay; IEA electronic annotation; IMP mutant phenotype

Genes annotated directly (4):
- tamB (translocation and assembly module subunit TamB): involved in, IDA PMID:22466966; IMP PMID:27572967
- tamA (translocation and assembly module subunit TamA): involved in, IDA PMID:22466966; IMP PMID:27572967
- lolC (lipoprotein release complex - inner membrane subunit): involved in, IMP PMID:12823819
- lolD (lipoprotein release complex - ATP binding subunit): involved in, IDA PMID:10783239; IBA; IEA

Complexes and other annotated entities (1):
- Translocation and assembly module complex: involved in, IDA PMID:22466966
